Organism: Bos taurus
Source: Gene Ontology annotations
Aspect: biological process
Evidence codes: IBA biological aspect of ancestor; IEA electronic annotation

Genes annotated directly (4):
- SERPINF2 (serpin family F member 2): involved in, IEA
- APOH (apolipoprotein H): involved in, IEA
- HRG (histidine rich glycoprotein): involved in, IBA
- THBS1 (thrombospondin 1): involved in, IEA

GO term: negative regulation of fibrinolysis
Any process that stops, prevents, or reduces the frequency, rate or extent of fibrinolysis, an ongoing process that solubilizes fibrin, resulting in the removal of small blood clots.
Identifier: GO:0051918
Synonyms: down regulation of fibrinolysis; down-regulation of fibrinolysis; downregulation of fibrinolysis
Parent terms: is a positive regulation of blood coagulation; is a positive regulation of response to external stimulus; is a negative regulation of biological process; is a regulation of fibrinolysis
Regulates: negatively regulates fibrinolysis
